Organism: Homo sapiens
Source: Enrichr library DisGeNET
Set type: genes associated with a disease
Resource: https://www.disgenet.org

Genes (22):
- APOE (apolipoprotein E)
- ETHE1 (ETHE1 persulfide dioxygenase)
- ETV6 (ETS variant transcription factor 6)
- F11 (coagulation factor XI)
- FCGR2C (Fc gamma receptor IIc (gene/pseudogene))
- FERMT3 (FERM domain containing kindlin 3)
- GATA1 (GATA binding protein 1)
- GBA1 (glucosylceramidase beta 1)
- GP1BA (glycoprotein Ib platelet subunit alpha)
- HLA-DRB1 (major histocompatibility complex, class II, DR beta 1)
- HOXA11 (homeobox A11)
- ITGA2B (integrin subunit alpha 2b)
- ITGB3 (integrin subunit beta 3)
- LYZ (lysozyme)
- OCLN (occludin)
- PEPD (peptidase D)
- RBM45 (RNA binding motif protein 45)
- SAMD9 (sterile alpha motif domain containing 9)
- TREX1 (three prime repair exonuclease 1)
- USP18 (ubiquitin specific peptidase 18)
- WAS (WASP actin nucleation promoting factor)
- WIPF1 (WAS/WASL interacting protein family member 1)

Set: Petechiae
